dermatopathia pigmentosa reticularis
Rattus norvegicus, Rat Genome Database disease ontology annotations

An ectodermal dysplasia characterized by reticulate hyperpigmentation, noncicatricial alopecia, and onychodystrophy that has material basis in heterozygous mutation in the KRT14 gene on chromosome 17q21.2.

Identifier: DOID:0111342
Synonyms: DPR
Parent terms: is a autosomal dominant disease; is a ectodermal dysplasia; is a nail disease; is a Hyperpigmentation; is a Skin Neoplasms; is a alopecia
Evidence codes: ISO sequence orthology

Genes annotated directly (1):
- Krt14 (keratin 14): ISO from CTD; ISO from OMIM; ISO from ClinVar PMID:25741868
